PD183435
Homo sapiens, Probes & Drugs

Targets (7):
- PI4KA (phosphatidylinositol 4-kinase alpha): biochemical pActivity 4.91
- ADORA1 (adenosine A1 receptor): cellular pActivity 5.37
- PI4K2A (phosphatidylinositol 4-kinase type 2 alpha): biochemical pActivity 4.91
- ADORA2B (adenosine A2b receptor): cellular pActivity 4.8
- ADORA2A (adenosine A2a receptor): cellular pActivity 5.39
- PI4KB (phosphatidylinositol 4-kinase beta): biochemical pActivity 4.91
- PI4K2B (phosphatidylinositol 4-kinase type 2 beta): biochemical pActivity 4.91
